Relations of Homo sapiens RFX4 in MSigDB transcription factor motif sets, through Pathway Commons

RFX4 has its expression controlled by ARNT; CEBPA; CEBPB; CUX1; EGR1; EGR4; FOXA1; FOXN1; FOXO4; GATA1; HOXA4; HSF1; HSF2; IRF2; IRF7; ITGAL; LEF1; MAX; MAZ; MECOM; MEF2A; MYB; MYC; PAX2; PAX5.
RFX4 has its expression controlled by PBX1; PITX2; RFX1; SMAD3; SRY; STAT5A; ZBTB14; ZNF384.